Organism: Mus musculus
Source: miEAA, GO Annotations indirect mature

microRNAs (103):
mmu-miR-105, mmu-miR-106a-5p, mmu-miR-1187, mmu-miR-1192, mmu-miR-1195, mmu-miR-1198-5p, mmu-miR-129-5p, mmu-miR-1306-5p, mmu-miR-133a-3p, mmu-miR-135a-5p, mmu-miR-139-5p, mmu-miR-155-5p, mmu-miR-15a-5p, mmu-miR-16-5p, mmu-miR-17-5p, mmu-miR-181a-5p, mmu-miR-182-5p, mmu-miR-1843b-5p, mmu-miR-1894-3p, mmu-miR-1927, mmu-miR-1933-3p, mmu-miR-1971, mmu-miR-1981-5p, mmu-miR-19b-3p, mmu-miR-200b-3p,
mmu-miR-207, mmu-miR-20a-5p, mmu-miR-223-3p, mmu-miR-24-3p, mmu-miR-297a-5p, mmu-miR-297b-5p, mmu-miR-297c-5p, mmu-miR-301b-3p, mmu-miR-3064-5p, mmu-miR-3065-5p, mmu-miR-3074-2-3p, mmu-miR-3082-5p, mmu-miR-3085-3p, mmu-miR-3089-5p, mmu-miR-30e-5p, mmu-miR-3102-3p, mmu-miR-3103-3p, mmu-miR-3108-5p, mmu-miR-320-3p, mmu-miR-324-3p, mmu-miR-329-3p, mmu-miR-335-3p, mmu-miR-339-3p, mmu-miR-340-5p, mmu-miR-3471,
mmu-miR-34b-5p, mmu-miR-362-3p, mmu-miR-369-3p, mmu-miR-374b-5p, mmu-miR-381-3p, mmu-miR-382-5p, mmu-miR-425-5p, mmu-miR-431-5p, mmu-miR-451a, mmu-miR-466a-5p, mmu-miR-466d-5p, mmu-miR-466e-5p, mmu-miR-466f-3p, mmu-miR-466h-5p, mmu-miR-466i-3p, mmu-miR-466i-5p, mmu-miR-466j, mmu-miR-466k, mmu-miR-466l-5p, mmu-miR-466m-5p, mmu-miR-466n-5p, mmu-miR-466p-5p, mmu-miR-466q, mmu-miR-467f, mmu-miR-495-3p,
mmu-miR-503-5p, mmu-miR-5098, mmu-miR-511-3p, mmu-miR-5135, mmu-miR-539-3p, mmu-miR-539-5p, mmu-miR-541-5p, mmu-miR-574-5p, mmu-miR-592-5p, mmu-miR-599, mmu-miR-665-3p, mmu-miR-669c-3p, mmu-miR-669e-5p, mmu-miR-669m-3p, mmu-miR-669m-5p, mmu-miR-669n, mmu-miR-677-5p, mmu-miR-7018-3p, mmu-miR-7023-3p, mmu-miR-706, mmu-miR-7068-3p, mmu-miR-741-3p, mmu-miR-742-3p, mmu-miR-759, mmu-miR-764-3p,
mmu-miR-7b-5p, mmu-miR-804, mmu-miR-9-5p

microRNA set: adenylate cyclase-inhibiting G protein-coupled receptor signaling pathway (GO:0007193)
